# Mature podocyte, Fetal kidney

Organism: Homo sapiens
Source: CellMarker 2.0
Tissue: Fetal kidney
Condition: normal

Marker genes (4):
- CLIC5 (CLIC family member 5): experiment (PMID 30789893)
- NPHS1 (NPHS1 adhesion molecule, nephrin): experiment (PMID 30789893)
- NPHS2 (NPHS2 stomatin family member, podocin): experiment (PMID 30789893)
- PTPRO (protein tyrosine phosphatase receptor type O): experiment (PMID 30789893)

Papers: Single-cell transcriptomics reveals gene expression dynamics of human fetal kidney development. PLoS biology 2019 (PMID 30789893)
